Organism: Homo sapiens
Source: ChEA3 tissue library, other lower GI
Content: genes co-expressed with the factor in samples of this tissue

Co-expressed genes (300):
ZBTB33, LYSMD3, TMX3, CCNJ, SLC25A46, FAM8A1, ZBTB6, GNPDA2, MANEA, PRKAA1, SMIM13, RNF139, GABPA, ATAD1, RANBP6, ZNF449, BMI1, PPP1CB, BBS10, IPO7, FBXO11, TRAPPC13, PIGK, CGGBP1, BPNT2,
TMX1, ZBTB26, NAA30, PURB, TRUB1, MTFR1, ZNF770, FAR1, FBXL3, RB1, RBM18, ZXDB, TRMT1L, ANKRD13C, DDX6, QKI, CACNA2D1, CALM2P2, CHIC1, SGPP1, UHMK1, RWDD4, MICU2, FHIP2A, ZNF25,
TWF1, IGIP, TNPO1, CPNE3, SOCS4, NUFIP2, VAMP4, HCFC2, UBE2D3, AZI2, FKTN, FMR1, CAPZA1, MBLAC2, PRKAR1A, DPP8, USPL1, ZDHHC17, CNOT6, RRM2B, TRPC1, TIGD7, POLR2M, TMED7, CDC50A,
MAP3K2, DIMT1, UBA5, LIG4, SLC36A4, DCUN1D4, PTPN11, RNF146, HS2ST1, SLC35A5, SCOC, VAMP7, ETAA1, PRDM10, ABCE1, MARCHF5, ELMOD2, RIMOC1, TUBE1, FBXO3, RBM27, ERGIC2, TMEM263, LRRC40, PPP4R3B,
DCUN1D1, PPP2R5E, NXT2, TAF5, NEDD1, NMD3, ZBTB41, KLHL9, ATG4C, BTBD1, PTAR1, RCHY1, PPP3R1, GOLT1B, MYSM1, EXOC5, IMPACT, LEMD3, TIPRL, GTF2A1, RBAK, KCTD9, DCK, ZMPSTE24, RAB5A,
ZNF654, SLC25A36, FAM76B, MOSPD2, RP3-468K18.6, MINDY3, EPM2AIP1, MIER1, TMEM106B, STAM2, TBC1D15, ZNF354C, POT1, ZNF624, ZBTB1, PDCD6IP, WDR26, UBE2D1, SIRT1, TRAPPC6B, POGLUT1, RCOR3, LTN1, UBA3, FBXO30,
ZBTB11, CARNMT1, AGL, MAP3K7, TRMT13, CUL2, SPATA31H1, RP11-835E18.4, DCAF17, RNF11, NFYB, AC069282.6, BNIP2, MBTD1, ZNF24, MIS12, ASB7, ELOCP19, SPCS3, MAK16, TBCEL, PRPF39, CRYZP1, PABIR1, SYNCRIP,
VPS26A, INTS2, YTHDC2, TNKS2, ARL1, ABHD13, RMP64, SLC35A1, TTC14, CDC27, LARP4, FPGT, MTX3, PPP4R1L, BCLAF1, MMGT1, TRIM23, PAX6, RBBP9, SMARCAD1, TAS2R20, RPE, FEM1C, SLC30A9, DDX3X,
EFCAB7, PRKCI, WDR36, PJA2, MTMR6, G3BP1, ZNF655, ZFP1, RBMS1, CTC-493P15.2, MOB1B, BIRC2, CHUK, NDFIP1, CATSPERE, TMEM87B, ETV3, PPP3CB, ADAM10, BIVM, YOD1, ARMC1, FASTKD3, IKZF5, RP13-210D15.8,
SS18, SMARCA5, CLDND1, PAIP1, MSL2, PAQR3, USO1, ERO1B, FRS2, WDR44, STXBP3, C6orf120, RAP2A, SCYL2, C2CD5, TADA1, OSBPL8, ZFP69, GOPC, TMEM64, CPOX, SAMTOR, ZNF181, TMEM167A, RP11-526D8.11,
STRN, DNAJC25-GNG10, IREB2, ZNF17, PDIK1L, RAB11FIP2, AGPS, ARPP19, RIOK2, SLC19A2, TBC1D23, VN1R83P, CMTR2, TMED8, ZNF12, PRKD3, SCRN3, GPR180, ZNF92, TBK1, SLC30A6, PEX3, COPS2, DNAJB14, KATNAL1,
CTD-2623N2.3, MFAP3, PCMTD2, POLI, SOS1, FAM114A2, UBL3, TENT2, YWHAZ, RBM45, TMEM168, ZNF112, ZNF670, BCAS2, RABGGTB, PPP6C, FGFR1OP2, RP11-603J24.9, HSPA13, SLC25A40, CLDN12, UBA6, ABCA11P, YES1, UBE2E1

Transcription factor: ZHX1 (zinc fingers and homeoboxes 1)
